Organism: Homo sapiens
Source: Harmonizome dataset GWASdb SNP-Disease Associations
Set type: disease
Association: gene-disease associations by manual GWAS curation
Measurement: genetic association by data aggregation from genome-wide association and other genetic association studies

Genes (16):
PRNP, SERPINF2, MTMR7, RGS7, PLCXD3, PKNOX2, RPGRIP1L, ZNF74, NTRK3, ECPAS, PCDHGB4, ANK2, CATSPERD, TCF4, LAMA3, SYT1

Set: creutzfeldt-jakob disease
OMIM mapping confirmed by DO. [SN]. (Human Disease Ontology, DOID_11949)
Link: http://jjwanglab.org/gwasdb/gwasdb2/gwasdb2/go_trait/DOID:11949
